Organism: Rattus norvegicus
Source: Rat Genome Database disease ontology annotations
Evidence codes: ISO sequence orthology

Genes annotated directly (2):
- Apoa1 (apolipoprotein A1): ISO from ClinVar PMID:25741868
- Abca1 (ATP binding cassette subfamily A member 1): ISO from CTD; ISO from ClinVar; ISO from ClinVar PMID:10431237

Further genes annotated to more specific terms (2):
Dthd1, Lcat

Disease: Hypoalphalipoproteinemias
Conditions with abnormally low levels of ALPHA-LIPOPROTEINS (high-density lipoproteins) in the blood. Hypoalphalipoproteinemia can be associated with mutations in genes encoding APOLIPOPROTEIN A-I; LECITHIN CHOLESTEROL ACYLTRANSFERASE; and ATP-BINDING CASSETTE TRANSPORTERS.
Identifier: DOID:9002117
Synonyms: familial alpha lipoprotein deficiency disease; familial hypoalphalipoproteinemia; Familial Hypoalphalipoproteinemias; FHA; FHD; HDLC
Parent terms: is a hypolipoproteinemia
Child terms with annotated genes: primary hypoalphalipoproteinemia 1 (2); primary hypoalphalipoproteinemia 2 (2); Tangier disease (1); Norum disease (3)
